# cardiac septum morphogenesis

Organism: Mus musculus
Source: Gene Ontology annotations
Aspect: biological process
Evidence codes: IEA electronic annotation; IGI genetic interaction; IMP mutant phenotype; ISO sequence orthology

The process in which the anatomical structure of a cardiac septum is generated and organized. A cardiac septum is a partition that separates parts of the heart.

Genes annotated directly (16):
- Hey2 (hairy/enhancer-of-split related with YRPW motif 2): involved in, IMP PMID:17259303
- Jag1 (jagged 1): involved in, IMP PMID:19509466
- Mdm2 (MDM2 proto-oncogene): acts upstream of or within, IGI with Mdm4 PMID:22821713; IGI with Trp53 PMID:22821713
- Nkx2-5 (NK2 homeobox 5): involved in, IMP PMID:16510504
- Hey1 (hairy/enhancer-of-split related with YRPW motif 1): involved in, IMP PMID:17259303
- Cited2 (Cbp/p300-interacting transactivator, with Glu/Asp-rich carboxy-terminal domain, 2): acts upstream of or within, IMP PMID:11694877
- Mks1 (MKS transition zone complex subunit 1): acts upstream of or within, IMP PMID:27340223
- Notch1 (notch 1): involved in, IMP PMID:20007915
- Hand1 (heart and neural crest derivatives expressed 1): involved in, IEA; ISO
- Ift88 (intraflagellar transport 88): acts upstream of or within, IMP PMID:19036983
- Dhrs3 (dehydrogenase/reductase 3): acts upstream of or within, IMP (results in morphogenesis of interventricular septum) PMID:24005908
- Bmp7 (bone morphogenetic protein 7): involved in, IGI with Bmp5 PMID:10079236
- Dnah11 (dynein, axonemal, heavy chain 11): acts upstream of or within, IMP PMID:27340223
- Trp53 (transformation related protein 53): acts upstream of or within, IGI with Mdm4 PMID:22821713; IGI with Mdm2 PMID:22821713
- Bmp5 (bone morphogenetic protein 5): involved in, IGI with Bmp7 PMID:10079236
- Chd7 (chromodomain helicase DNA binding protein 7): acts upstream of or within, IMP PMID:26102480

Complexes and other annotated entities (1):
- NKX2-5 homodimer complex: involved in, IMP PMID:16510504

Further genes annotated to more specific terms (70):
- Acvr1 (activin A receptor, type 1)
- Adamts19 (ADAM metallopeptidase with thrombospondin type 1 motif 19)
- Aplnr (apelin receptor)
- Bmp4 (bone morphogenetic protein 4)
- Bmpr1a (bone morphogenetic protein receptor, type 1A)
- Bmpr2 (bone morphogenetic protein receptor type 2)
- Ccn1 (cellular communication network factor 1)
- Cfc1 (cryptic, EGF-CFC family member 1)
- Dvl3 (dishevelled segment polarity protein 3)
- Egln1 (egl-9 family hypoxia-inducible factor 1)
- Eng (endoglin)
- Fgf8 (fibroblast growth factor 8)
- Fgfr2 (fibroblast growth factor receptor 2)
- Fgfrl1 (fibroblast growth factor receptor-like 1)
- Fzd1 (frizzled class receptor 1)
- Fzd2 (frizzled class receptor 2)
- Gata4 (GATA binding protein 4)
- Gata6 (GATA binding protein 6)
- Gja5 (gap junction protein, alpha 5)
- Hes1 (hes family bHLH transcription factor 1)
- Heyl (hairy/enhancer-of-split related with YRPW motif-like)
- Id2 (inhibitor of DNA binding 2)
- Isl1 (ISL1 transcription factor, LIM/homeodomain)
- Lrp2 (low density lipoprotein receptor-related protein 2)
- Mir17 (microRNA 17)
- Mir18 (microRNA 18)
- Mir19a (microRNA 19a)
- Mir19b-1 (microRNA 19b-1)
- Mir20a (microRNA 20a)
- Mir92-1 (microRNA 92-1)
- Msx2 (msh homeobox 2)
- Nfatc1 (nuclear factor of activated T cells, cytoplasmic, calcineurin dependent 1)
- Nog (noggin)
- Nos3 (nitric oxide synthase 3, endothelial cell)
- Notch2 (notch 2)
- Nrp1 (neuropilin 1)
- Nrp2 (neuropilin 2)
- Nsd2 (nuclear receptor binding SET domain protein 2)
- Parva (parvin, alpha)
- Pitx2 (paired-like homeodomain transcription factor 2)
- Prox1 (prospero homeobox 1)
- Rara (retinoic acid receptor, alpha)
- Rarb (retinoic acid receptor, beta)
- Rbm15 (RNA binding motif protein 15)
- Rbpj (recombination signal binding protein for immunoglobulin kappa J region)
- Robo1 (roundabout guidance receptor 1)
- Robo2 (roundabout guidance receptor 2)
- Sav1 (salvador family WW domain containing 1)
- Sema3c (sema domain, immunoglobulin domain (Ig), short basic domain, secreted, (semaphorin) 3C)
- Slit2 (slit guidance ligand 2)
- Slit3 (slit guidance ligand 3)
- Smad4 (SMAD family member 4)
- Smad6 (SMAD family member 6)
- Smad7 (SMAD family member 7)
- Smo (smoothened, frizzled class receptor)
- Sox11 (SRY (sex determining region Y)-box 11)
- Sox4 (SRY (sex determining region Y)-box 4)
- Tbx1 (T-box 1)
- Tbx2 (T-box 2)
- Tbx20 (T-box 20)
- Tbx3 (T-box 3)
- Tbx5 (T-box 5)
- Tgfb2 (transforming growth factor, beta 2)
- Tgfbr1 (transforming growth factor, beta receptor I)
- Tgfbr2 (transforming growth factor, beta receptor II)
- Tgfbr3 (transforming growth factor, beta receptor III)
- Vangl2 (VANGL planar cell polarity 2)
- Wnt11 (WNT family member 11)
- Zfpm1 (zinc finger protein, multitype 1)
- Zfpm2 (zinc finger protein, multitype 2)

Identifier: GO:0060411
Synonyms: heart septum morphogenesis
Parent terms: is a anatomical structure morphogenesis; part of cardiac chamber morphogenesis; part of cardiac septum development
Child terms with annotated genes: outflow tract septum morphogenesis (29); foramen ovale closure (2); ventricular septum morphogenesis (52); atrial septum morphogenesis (17)
